microRNA set: GO0033280 response to vitamin d
Species: Rattus norvegicus
Database: miEAA, miRWalk GO mature

microRNAs (17):
rno-miR-223-3p, rno-let-7b, rno-miR-27b-3p, rno-miR-129-5p, rno-let-7c-5p, rno-miR-27a-3p, rno-miR-185-5p, rno-let-7i, rno-miR-320-3p, rno-miR-138-5p, rno-let-7d-3p, rno-let-7i-5p, rno-let-7b-5p, rno-miR-382-5p, rno-miR-92a-3p, rno-miR-338-3p, rno-let-7a-5p
